A-673
Homo sapiens, Enrichr library DepMap WG CRISPR Screens Broad CellLines 2019

Set type: genes whose CRISPR knockout reduces the fitness of a cancer cell line
Resource: https://depmap.org/

Genes (361):
AAAS ABT1 ACHE ACSL3 ACTL7A ACTL7B ACTN1 ACTR3 ADAT3 ALG8 ALKBH1 ANKRD11 ANP32E ARF1 ARF6 ARID4A ARPC2 ARPP19 ASH2L ASPSCR1 ASS1 ATP13A1 ATP2C1 ATP5PB ATP5PF
ATP6V0D1 ATXN10 BAZ1B BCCIP BCL11B BCL2L2 BDH2 BECN1 BET1 BLTP2 BOLA2 BORCS8 BRAF BRD8 BRIP1 BRPF1 BTBD17 C16orf86 C1orf52 C1QTNF9B C7orf25 CAB39 CAMLG CAND1 CAPS
CBLN1 CCDC78 CCNB1IP1 CCP110 CD1D CD58 CDC50A CDCA3 CDK4 CDYL CENPO CENPP CEP152 CEPT1 CFAP126 CHST8 CHTOP CIROZ CIRSR CIT CLTB CNTNAP1 COG5 COPS9 COX18
CS CSDC2 CSDE1 CTBP2 CTDNEP1 CTXN1 CWC25 CYB5R4 CYFIP1 CYP4F11 DCAF4 DCAF8 DDN DDX39B DEXI DIDO1 DIS3L DLX5 DMRTA2 DNAJA1 DNAJC19 DNAJC2 DNM3 DOCK7 DOT1L
DPH1 DPH2 DPPA3 DROSHA DTD2 DTX2 EED EFR3A EIF3J ELOF1 ELOVL1 ENOX1 EPC2 EPHA1 ERCC1 ESRP2 ETV6 EXOC2 FAAP24 FAHD2A FAM219A FANCF FANCM FBN3 FBXO3
FLI1 FLII FOLH1 FOXD3 FOXL2 FOXN4 FOXRED1 FSAF1 FUS FUT6 GAD1 GDE1 GLRX3 GNA11 GON4L GPRC5A GSTA2 GTF2I GTPBP2 H1-3 H2AC7 H2BC10 H2BC15 H2BC21 H2BC3
H3C11 H4C12 HCRTR1 HK2 HNRNPA1L2 HNRNPH3 HNRNPUL2 HOMER3 IGSF3 IPO5 IRS2 ITGA4 KAT14 KBTBD2 KCNJ4 KIF20A KIF27 KMT5A KPNA2 KPNA6 KRT17 KRT6A KRTCAP2 KRTDAP LARP1
LCE1E LDHD LGI1 LIG1 LIN54 LPAR2 LRFN4 LSM10 LSM14A MAEA MAIP1 MAPK1 MARCHF5 MBD3L2 MCM10 MCRS1 MEN1 MERTK MOK MPHOSPH6 MRPL22 MRPL37 MRPL44 MSANTD2 MTFP1
MXRA7 MYCBP MYO18A MYT1L MZF1 MZT2B NACC1 NAGLU NCOR2 NDST1 NDUFA5 NEMF NFATC2IP NFKBIB NFYA NGLY1 NHEJ1 NIPA2 NIPBL NME5 NPIPA5 NPM3 NR2C2 NSMCE4A NSUN4
NTF3 NXT1 OGFOD1 OST4 OVCA2 PABIR1 PARN PBLD PCED1B PDCL PDK2 PFAS PFDN4 PGPEP1 PI4KB PIGL PIGO PIK3R2 PIWIL3 PLIN2 PLIN3 PNISR POLE3 POLE4 PPARD
PPHLN1 PPP2R2A PRAMEF17 PRAMEF5 PRODH2 PRR15L PSME2 PSPC1 PTRH1 RAB26 RAC3 RAD1 RBM27 RBM4 RBX1 REXO2 RGPD2 RMND5A RNASEH2A RPS26 SAMD4B SBK1 SCNM1 SDF2L1 SET
SIGLEC1 SIRPA SKAP1 SLBP SLC16A5 SLC25A28 SLC2A1 SLC39A10 SNRPA SOX11 SPATA13 SPNS1 SPRING1 SPTAN1 SPTLC2 SREK1 STAG3 STT3A SUN2 SYNCRIP TAF12 TAF1A TAF3 TAF4 TAPT1
TBL1XR1 TEPSIN THAP3 TIMM8B TIPARP TIPRL TMEM127 TMEM240 TMEM41B TMEM97 TMT1A TPM1 TRIM28 TRIM47 TRIM49C TRIM8 TRMT61A TSC22D2 TSPAN11 TUBA8 TUBD1 TULP1 TWF1 TXN2 TXNDC17
UBE2J2 UBE2O UBE4B UGCG UMPS USE1 VAC14 VKORC1L1 VPS37C VPS72 VTI1B WDR59 WDR83 WDR83OS WHAMM WSB2 XPOT ZAP70 ZC3HC1 ZDHHC16 ZDHHC8 ZEB2 ZFAND5 ZFP57 ZFR
ZGRF1 ZNF138 ZNF335 ZNF33B ZNF383 ZNF460 ZNF506 ZNF549 ZNF85 ZNHIT1 ZZZ3
